Organism: Homo sapiens
Source: ChIP-Atlas target genes
Method: ChIP-seq peaks within 1 kb of the transcription start site, averaged over public experiments; at most 1,000 genes are listed

Genes ranked by mean peak score (1000):
SPATC1L, PPP5D1P, CALM3, KMT5B, MTRNR2L8, SP2, MTRNR2L2, RGPD2, RGPD1, DENR, HNRNPUL1, MAF1, FMNL3, RABEP1, ANKRD30A, BBX, TCF3, CCDC77, WDPCP, MDH1, CALM1, CDK12, ZFR2, MTF2, RNF130,
ZC3H6, NOP14, GRK4, DHX40, LRP6, SEPTIN9, SYPL1, CTNNB1, PCGF3, CCDC88A, UBB, PUF60, SKA2, PRR11, KMT2D, AK7, CALM2, HLTF, KDM3A, ERCC6L2, ATAD2, TMED1, C2orf42, GBA1, SRP19,
VPS29, RAD9B, NOC3L, RAD51AP2, PPP2R5E, CFAP410, FDXR, AMZ2, GRB2, WAPL, ANKRD28, KLHL26, ZKSCAN2, TSC1, RBL1, GFI1B, FAM86B1, HOXD8, ZNF576, IRGQ, CCDC88C, SNX8, PKNOX1, PHIP, POLN,
HAUS3, MTRNR2L10, C10orf88, WDR20, HSP90AA1, CDIP1, NOTCH2NLA, CLTC, QRICH1, FLAD1, RFX1, KDM4B, ZNF286A, PPP1CC, UCKL1, ASXL1, MTG1, RPS6KB2, ARF3, TC2N, INPP5A, ZNF808, GATAD2A, RPS6KA5, DGLUCY,
DNAJC11, ATL3, NLK, SPOP, UBC, RPS26, PPP4R3B, RAB22A, MRPS16, DICER1, ZNF280D, ZC3H3, FBXO11, AIP, RPS11, FZR1, LYNX1-SLURP2, LYNX1, FAM86B2, AJUBA, RFXANK, BORCS8, STYXL1, PFN2, FOXJ3,
MAP2K2, ANKFY1, CAND1, NCAPG, SLC15A4, CFAP20, IKZF5, ACADSB, TOM1L2, DRC3, DHDDS, EVI5, C1orf74, DNPEP, HSP90AB1, ZNF7, CHAF1A, UTP11, BTRC, NEK3, FAM220A, STK25, PAXBP1, PTEN, KLLN,
STRIP1, MOB3A, IZUMO4, HEXIM2, PRDX1, CLP1, ZBED11, VCF1, MTNAP1, SUGP1, MAU2, MORC2, MGMT, TENT5C, TRAPPC9, CCNG2, ZNF335, SERTAD3, MRPL55, SKA3, RTN2, MRPL57, FOXN2, CHMP4B, ASMTL,
SDR39U1, ARHGEF12, UBE2Q1, WTAP, TRA2B, SOD2, HEXIM1, FAM76A, ABLIM2, TMEM52, RANBP3, PPP1R12B, TMEM127, KMT2A, EIF4A2, CIAO1, IST1, SIRT4, LRIG1, AK2, TRNAU1AP, SLC22A31, CYP51A1, STXBP4, COX11,
NOTCH2NLB, C8orf33, SBNO1, EIF2B3, TRMT2A, TOLLIP, RANBP1, GMCL1, FANCM, BCAS3, ZSWIM3, RPL31, BNIP3, ACOT8, BRWD1, STK17A, ZZZ3, EZH1, TMEM160, SPRED1, PROSER3, HSPB6, EZR, SUPT5H, SCNM1,
LYSMD1, COX6A2, PHF12, KIZ, FAM135A, TIPIN, BIRC5, TBC1D15, RCOR3, MTCH2, ZNF37A, ELMO2, RNF126, PRCC, FBXO46, BCL7C, RMP64, SNX16, SLC39A7, SLC25A11, RXRB, RNF167, PSMD5, NAA35, RPL10A,
PAFAH2, NOTCH2NLC, SMG5, EVL, CCDC86, ZSWIM4, PRKAR1B, ACTR1A, UHRF2, TRIM44, PPP6R1, PDE2A, NOTCH2, ZW10, STYX, SGTA, RGL1, PIM1, CYTH2, ARPC5, INPP5F, CYRIB, ATF4, OGA, NXN,
MROH1, HOXC13, ZNF888, ZNF611, PRDM10, POLR2E, PKM, NCOA4, ELL, DNM2, QTGAL, TCF12, KANSL3, ZNF526, DEDD2, DDX5, CEP295, ABCF3, RIC8B, STK32C, SDE2, NTAQ1, LRRC27, FAAP24, CEP89,
UBQLN4, MIA3, LAMTOR2, SMIM10L1, PRH1-TAS2R14, EIF3E, SMPD1, COPB2, CISD1, CCDC9, ZNF595, MCOLN1, SNX15, SFXN2, ARL3, TMEM198, KLF6, GABPB2, CHPF, AKAP10, DRAP1, C1orf159, C11orf68, YOD1, PFKFB2,
ZWILCH, TMEM186, RPL4, PMM2, CLTCL1, XKR9, TONSL, SRCAP, SHLD2, PSENEN, LOC730183, LACTB2, GLUD1, GLS2, B3GALNT2, AP2M1, TK1, RNF19A, ACAD9, PFKFB4, FOXRED2, EIF4A3, DDI2, ABT1, ZCCHC7,
RRM2B, PPP2R5C, KBTBD6, TMEM208, PI4K2A, FBXL9P, DNAJB12, BRPF1, USP36, TMEM59, TFAP4, TCAF2, IFRD2, EIF5, AVPI1, GOLGA7, FBXO48, EIF2AK1, APLF, POGZ, LAMP1, GCLC, ATP6V1F, AP1G1, YJU2,
TMEM43, TMEM14B, LMCD1, CHCHD4, AKAP11, TRIB1, MRPL24, MED20, MACROD2, FBH1, EIF4A1, BYSL, ANKRD16, WIPI1, TASOR, PRKRA, POLR2J3, PJVK, PEMT, LSM14A, HBP1, ATXN2, STX1A, OSBPL9, KDM5A,
ERN1, DNAJC5, CPLANE2, ZNF285, MRPS7, GGA3, CCNI, ALG8, RNF32, PLBD2, OSBPL2, FBXL12, ZCCHC8, SUPV3L1, SEH1L, OSBPL1A, ARHGAP39, TOMM34, SYNGR4, SMC1B, RIBC2, MAP2K7, DUS3L, YIF1B, UTP18,
SEPTIN2, PSMG4, OSCAR, NUDCD1, NDUFA3, MBTD1, HDLBP, CHST12, C19orf48P, USP37, UBR2, EVI5L, CNOT9, ARFGAP3, ACTN4, VPS28, SDHB, ATP6V1C1, AP2S1, WIPI2, RBM12B, RAB1A, MXI1, MEA1, KPNB1,
KLHDC3, GABPB1, EPHA7, RCOR1, ZNF687, SCRIB, PSMA3, NRDE2, COPS6, TOP2A, RPS19, CLPB, CACTIN, PRPF39, PPARD, MFF, TMEM185B, TIMM9, STAU1, RBM15B, KIAA0586, DDX27, ZSCAN10, ZNF518A, XAB2,
TMTC3, SLC39A3, PRRC2A, OSER1, MICU1, CNNM2, CEP290, ATP2A1, ULK1, RNF227, RMDN1, CPNE3, BTBD10, ZCCHC14, TXNIP, TRMT61A, RAD18, PDK1, NAPB, EAPP, CHD6, TTLL12, KCTD9, EHBP1, CDCA2,
NDST2, MTMR14, MARS2, LSM14B, HGH1, FRAT2, WDR73, SMIM14, MTHFD1, ZFTRAF1, RIDA, RAB43, PUM2, POP1, P3H1, LINS1, ENPP4, CLIC5, ASB7, WBP2, UTP23, UBE2I, RBX1, PPP1R11, GTF2I,
ZFAND2B, TATDN3, NSL1, LRIF1, CLEC16A, ATG7, ADPGK, TMEM91, TFPT, SRSF1, PRPF31, NANP, LRP2BP, ENO1, B9D2, ANKRD37, STX6, SLC25A25, SIDT2, RBM15, NAIF1, MYPOP, MRTO4, MOK, MAPK14,
GEMIN6, EMC1, COX7A2, BLOC1S5, VPS8, VPS26A, TSGA10, TSEN54, SLC25A32, OGT, NRL, NOC4L, DDX51, DCAF13, DCAF11, CASKIN2, C2orf15, ZCCHC3, RAB3A, PMS2, PHF21A, OARD1, NFYA, FGFR3, ARMH3,
AIMP2, ULK2, PRR14L, MARCHF7, EXD1, DGKE, CHP1, C17orf67, TMEM209, THYN1, SNRNP70, EIF2S2, CALCOCO1, ACAD8, USP30, TOP1, SMNDC1, SLX1B, SLX1A, RAMAC, CANT1, BUB1B, BOLA2B, BOLA2, ARSG,
TMEM115, TMCO1, SP1, SMARCA4, SEC14L1, MEN1, PHB1, MRTFA, MKNK1, ZNF225, ZFYVE27, SPAST, RAB40B, HNRNPA1, FASTKD1, COX7A2L, CDKN2D, CBX5, WDR36, UNK, RNPC3, CFAP58, ZNF224, UBR5, TMEM65,
SLC37A4, RBSN, PLD3, PDPR, GNB2, GID8, DIDO1, DGKQ, CDC16, C19orf47, ADAM10, UNC79, MBTPS1, JOSD2, BTBD7, ASNSD1, ASDURF, AFTPH, YPEL1, TPST1, TPMT, PA2G4, KDM1B, HSPE1-MOB4, HSPE1,
HSPD1, FBRSL1, ATXN2L, ATF3, ANXA2R, ZNF281, TRAK2, TOR1AIP1, TBC1D17, STRADB, PHF23, MAD1L1, GPR146, AKT1S1, ZFYVE19, VIRMA, UFSP1, TCFL5, SH3BP2, SEC24C, RAB4A, PEX10, NOL11, MED26, MAN1B1,
IBA57, DNAJC17, ATOH7, ADCK5, ZMYM4, TOMM40, TCF19, STARD10, HINFP, CRTC1, CCHCR1, ABCC5, ZNF337, RNF40, POLR3A, MRPL44, FRYL, CCDC61, CFAP119, BANP, ATP5MJ, ZNF527, ZHX1-C8orf76, ZHX1, TUBD1,
TMEM222, RPS6KB1, RIC8A, CALR3, C19orf44, BET1L, ZNF408, ZNF141, WTIP, TIMM23, TCEA2, STRADA, SIVA1, RPIA, RBPJ, RAD50, PIGF, PET117, NARS2, KHDRBS1, KAT14, FBXO3, DGCR8, DFFA, CRIPT,
ARHGAP1, YWHAB, TDP1, NEMP1, LUC7L2, IGSF8, FIG4, EFCAB11, CEP350, ZNG1E, AK9, ZNF256, ZNF232, TOB2, TBC1D10B, SNTB2, SIRT2, SART1, RTN3, RAB35, PSMD2, PPP2R3A, PPP1R12C, PCBP2, NFKBIB,
MYL11, KLF16, CHMP3, CERS5, CBX1, ASF1A, SLC38A12, SLC25A4, PTPN4, PIAS4, NAT9, MTRNR2L9, TIMCC, DUSP7, C12orf43, TCF7L2, STX2, RMDN3, PBLD, LIN37, HNRNPH3, HBS1L, GFUS, CIC, CDC5L,
ANAPC4, ZNF473, VRK3, VKORC1L1, TPPP, TMEM141, TBC1D31, SURF4, STAT3, ST3GAL2, SSNA1, SLC24A1, SFT2D2, RPL8, RAP2B, RAB5C, OCIAD1, MIGA2, LRCH4, INTS14, FBXO24, DHX33, CCNF, ATG9A, ANKZF1,
ANGEL1, ANAPC2, ZDHHC5, PPFIA4, PC, MRPL10, LSM4, LRRC46, FOXK2, EXOSC5, DGAT1, CDH15, CCSER2, BCKDHA, TRIP12, TBC1D5, SLC3A2, PTPN23, NPM1, FBXO36, CDK4, BIRC6, ANAPC5, USPL1, TSPAN17,
SREBF2, SCAMP3, NUP153, HEMK2, MTHFSD, LEPROT, LEPR, KCTD13, KBTBD7, HMGB1, C12orf57, ATF7-NPFF, ATF7, TUFM, TRAPPC2L, SH2B1, SARS1, RXYLT1, PCYOX1, OTUD6B, MEGF8, HTRA2, GTF3C2, GALNS, C6orf89,
ARNT, VCPIP1, SF3B1, SEC61A1, RPS29, PRR14, PPM1J, DEPTOR, DCAF7, C8orf44-SGK3, DEMA1, TRPC4AP, NUF2, GTF2H3, ESCO2, EIF2B1, ZNF654, WDR47, STT3A, SRFBP1, RTL10, RAD9A, PRR3, PPP3CB, PELI1,
PDRG1, NBPF1, MMS22L, KHSRP, GNL1, GNB1L, CGGBP1, ATP11B, ZCWPW1, VRK1, TMEM38A, THAP12, SREBF1, SMIM7, SERTAD1, PPME1, PHF20, NCOA5, MEPCE, HDAC2, GVQW3, FHIP1B, CAMK2G, C2CD3, ADI1,
ZNF511, TUBGCP2, PSAP, PRELID3B, PEX19, NSFL1C, NOLC1, EGLN2, EEF2KMT, CNP, TMEM18, TAOK3, SPECC1, SLC35E1, RNF34, R3HDM2, NR2C2AP, MAFK, LOC112694756, HSPA8, HERC4, GZF1, EML4, ZNF331, TAX1BP3,
RHBDD2, PRKN, PLEKHF2, PACRG, NUDT13, LSS, LETM1, KIAA1586, GEMIN7, FBXL3, EMC6, DNAJC30, DDX21, CLBA1, CHMP5, CDC6, C8orf88, BUD23, BAG1, AKT2, ZNF816-ZNF321P, ZNF816, SLC35B3, SLC25A42, SARNP,
ORMDL2, GMPPA, TNKS2, ST3GAL1, RPTOR, POC1A, PEX16, SLC33A2, IFT81, HSPH1, GABARAP, ERGIC3, ECHS1, BOLA2-SMG1P6, AURKAIP1, ARL17B, ARL17A, ZNF644, TXNDC11, SAE1, RFC1, NUP107, MAPK8, ISCU, EHD1,
XYLB, UQCRB, TAOK2, SRRT, SLC35A4, PXMP2, POLE4, POLE, PEPD, PDIA5, PDCD2L, KCTD2, HDAC11, GOLGA5, EIF2S1, EIF2D, CRLS1, ZNG1B, CASP3, ATP6V1D, ATP5PD, APBB3, ZNF692, SUFU, KLHL12

Factor: SALL4 (spalt like transcription factor 4)
